Cell type: Mast cell, Periodontium
Species: Homo sapiens
Database: CellMarker 2.0
Cell Ontology: CL:0000097
Papers: Single-cell RNA landscape of the osteoimmunology microenvironment in periodontitis. Theranostics 2022 (PMID 35154475)
Tissue: Periodontium
Condition: normal

Marker genes (1):
- TPSAB1 (tryptase alpha/beta 1): experiment (PMID 35154475)
